EIF3B (Homo sapiens): relations recorded in curated interaction databases

EIF3B interacts with AAR2 (BioGRID) [PMID 28515276]; ABCE1 (BioGRID) [PMID 35271311]; ACE2 (BioGRID) [PMID 36057605]; ACTB (IntAct) [PMID 15047060]; ACTC1 (BioGRID) [PMID 30890647]; AGR2 (BioGRID) [PMID 30575818]; AHCY (IntAct) [PMID 28877994]; AHSA1 (BioGRID) [PMID 26693507]; ANGEL1 (BioGRID) [PMID 24981860]; ANXA1 (IntAct) [PMID 15047060]; ANXA2 (IntAct) [PMID 15047060]; ANXA6 (IntAct) [PMID 15047060]; APEX1 (BioGRID) [PMID 28986522]; ARHGAP24 (BioGRID) [PMID 36168627]; ARMC5 (BioGRID) [PMID 35687106]; ASCC1 (BioGRID) [PMID 35271311]; ASCC3 (BioGRID) [PMID 35271311]; ATG13 (BioGRID) [PMID 35271311]; ATG16L1 (BioGRID) [PMID 30196744]; ATG4B (BioGRID) [PMID 35271311]; ATL3 (BioGRID) [PMID 26344197]; ATP1A1 (BioGRID) [PMID 26344197]; ATP5F1A (IntAct) [PMID 15047060]; ATP6V0D1 (BioGRID) [PMID 26344197]; ATXN2 (BioGRID) [PMID 35271311].
EIF3B interacts with BAP1 (BioGRID) [PMID 35446349]; BIRC3 (BioGRID) [PMID 30948266]; BMI1 (IntAct) [PMID 34316702]; BRCA1 (BioGRID) [PMID 22990118, 26831064]; BRD4 (BioGRID) [PMID 31239290, 32416067]; BTF3 (BioGRID) [PMID 33644029]; BZW2 (BioGRID) [PMID 35271311]; CAPRIN1 (BioGRID) [PMID 35271311]; CAPZB (BioGRID) [PMID 35271311]; CBS (IntAct/BioGRID) [PMID 30021884]; CCDC8 (BioGRID) [PMID 24711643]; CCND2 (BioGRID) [PMID 27371349]; CCNF (BioGRID) [PMID 33729478, 36114006]; CD4 (IntAct/BioGRID) [PMID 15047060]; CD74 (IntAct/BioGRID) [PMID 30833792]; CD81 (BioGRID) [PMID 23463506]; CDC34 (BioGRID) [PMID 29564676]; CDC37 (IntAct/BioGRID) [PMID 24189400]; CDC5L (IntAct) [PMID 20467437]; CDK11A (BioGRID) [PMID 36736316]; CDK11B (BioGRID) [PMID 36736316]; CDK12 (BioGRID) [PMID 36736316]; CERKL (BioGRID) [PMID 33961781]; CFTR (IntAct) [PMID 31324722, 36012204]; CHD3 (BioGRID) [PMID 28977666].
EIF3B interacts with CHD4 (BioGRID) [PMID 28977666]; CHMP4C (BioGRID) [PMID 31586073]; CIC (BioGRID) [PMID 29844126]; CIT (BioGRID) [PMID 31586073]; CMTR1 (BioGRID) [PMID 30320910]; CSAG1 (IntAct) [PMID 32761762]; CSNK2A1 (BioGRID) [PMID 35271311, 36736316]; CSNK2A2 (IntAct/BioGRID) [PMID 23455922, 36736316]; CSNK2A3 (BioGRID) [PMID 36736316]; CTCF (BioGRID) [PMID 35271311]; CTTN (IntAct) [PMID 28877994]; CUL3 (BioGRID) [PMID 35563538]; CYLD (BioGRID) [PMID 27591049]; DCAF6 (BioGRID) [PMID 35831314]; DDX3X (IntAct/BioGRID) [PMID 15047060, 18628297, 29395067, 35831314]; DDX5 (IntAct) [PMID 15047060]; DDX6 (BioGRID) [PMID 35271311]; DDX60 (IntAct/BioGRID) [PMID 30833792]; DHRS2 (IntAct/HPRD) [PMID 15047060, 16286006]; DHX29 (BioGRID) [PMID 35271311]; DHX57 (BioGRID) [PMID 35271311]; DLD (IntAct/BioGRID) [PMID 29128334]; DNAJC2 (BioGRID) [PMID 35271311]; DNM1L (IntAct/BioGRID) [PMID 29128334]; DOT1L (BioGRID) [PMID 35850772].
EIF3B interacts with DRG1 (BioGRID) [PMID 35271311]; DUX4 (BioGRID) [PMID 26816005]; DYNC1I2 (BioGRID) [PMID 22863883]; EDRF1 (BioGRID) [PMID 35271311]; EED (BioGRID) [PMID 24457600]; EEF1B2 (IntAct) [PMID 15047060]; EFTUD2 (BioGRID) [PMID 28515276]; EGFR (BioGRID) [PMID 28065597]; EIF1 (BioGRID) [PMID 35271311]; EIF1B (BioGRID) [PMID 35271311]; EIF2S1 (BioGRID/HPRD) [PMID 11331597, 18423202, 35271311]; EIF2S2 (BioGRID/HPRD) [PMID 18423202, 35271311]; EIF2S3 (BioGRID) [PMID 35271311]; EIF3A (BIND/IntAct/DIP/BioGRID/HPRD) [PMID 8995410, 9822659, 11169732, 14519125, 14688252, 15946946 and 12 more]; EIF3C (IntAct/DIP/BioGRID/HPRD) [PMID 9822659, 14519125, 15047060, 15946946, 16286006, 18423202 and 9 more]; EIF3CL (BioGRID) [PMID 26344197, 35271311]; EIF3D (IntAct/DIP/BioGRID/HPRD) [PMID 9822659, 11331597, 14519125, 15047060, 18599441, 18628297 and 7 more]; EIF3E (IntAct/DIP/BioGRID/HPRD) [PMID 9822659, 14519125, 15047060, 17403899, 18599441, 18628297 and 8 more]; EIF3F (IntAct/DIP/BioGRID/HPRD) [PMID 9822659, 14519125, 18599441, 18628297, 19245811, 19615732 and 11 more]; EIF3G (IntAct/DIP/BioGRID/HPRD) [PMID 9822659, 14519125, 14688252, 18599441, 18628297, 22863883 and 11 more]; EIF3H (IntAct/DIP/BioGRID/HPRD) [PMID 9822659, 14519125, 18599441, 18628297, 19615732, 22939629 and 8 more]; EIF3I (IntAct/DIP/BioGRID/HPRD) [PMID 9822659, 14519125, 14688252, 15047060, 16541103, 18599441 and 11 more]; EIF3J (IntAct/DIP/BioGRID/HPRD) [PMID 9822659, 14519125, 14688252, 15946946, 18599441, 18628297 and 2 more]; EIF3K (IntAct/DIP/BioGRID/HPRD) [PMID 14519125, 15047060, 18599441, 18628297, 22939629, 24981860 and 3 more]; EIF3L (IntAct/DIP/BioGRID) [PMID 18599441, 22939629, 24981860, 26344197, 28514442, 33961781 and 2 more].
EIF3B interacts with EIF3M (IntAct/DIP/BioGRID) [PMID 15047060, 17403899, 18599441, 22939629, 24981860, 26186194 and 5 more]; EIF4A1 (IntAct/BioGRID) [PMID 16541103, 17053147, 28514442, 29395067, 33961781, 35271311]; EIF4A2 (IntAct/BioGRID) [PMID 15047060, 24981860, 29395067]; EIF4A3 (BioGRID) [PMID 35831314]; EIF4B (BioGRID) [PMID 16286006, 29228324, 35271311]; EIF4E (IntAct/BioGRID) [PMID 16541103, 18423201, 24981860, 30573685, 35271311]; EIF4EBP1 (BioGRID) [PMID 24981860]; EIF4EBP2 (BioGRID) [PMID 24981860]; EIF4ENIF1 (BioGRID) [PMID 24981860]; EIF4G1 (IntAct/BioGRID/HPRD) [PMID 9418880, 11331597, 16541103, 17322308, 23023399, 24248602 and 3 more]; EIF4G2 (BioGRID) [PMID 35271311]; EIF4G3 (BioGRID) [PMID 9418880, 24981860, 35271311]; EIF5 (BioGRID/HPRD) [PMID 11331597, 22939629, 26344197, 35271311]; EIF6 (BioGRID) [PMID 15946946]; ELF1 (HPRD) [PMID 11331597]; EMC8 (BioGRID) [PMID 35271311]; EMC9 (BioGRID) [PMID 35271311]; ENO1 (IntAct) [PMID 15047060]; ENY2 (BioGRID) [PMID 35271311]; EP300 (BioGRID) [PMID 30110629, 33742100]; ESR1 (IntAct/BioGRID) [PMID 30573685, 31527615]; FARSB (IntAct) [PMID 15047060]; FAU (BioGRID) [PMID 35271311]; FBP1 (BioGRID) [PMID 32041737]; FBXO6 (BioGRID) [PMID 22268729].
EIF3B interacts with FGD5 (BioGRID) [PMID 33762435]; FN1 (IntAct/BioGRID) [PMID 19738201]; FZR1 (BioGRID) [PMID 33306668]; G3BP1 (BioGRID) [PMID 26777405, 35271311]; G3BP2 (BioGRID) [PMID 35271311]; GAN (BioGRID) [PMID 26460568]; GAPDH (IntAct) [PMID 15047060]; GNAI2 (IntAct) [PMID 15047060]; GNL1 (BioGRID) [PMID 35831314]; GPBP1 (BioGRID) [PMID 35271311]; GPC1 (BioGRID) [PMID 27576135]; GPRASP3 (BioGRID) [PMID 32296183]; GRWD1 (BioGRID) [PMID 29991511]; GSK3B (BioGRID) [PMID 30711629]; GSPT1 (BioGRID) [PMID 35271311]; H1-10 (BioGRID) [PMID 35271311]; H2BC10 (IntAct) [PMID 15047060]; H2BC4 (IntAct) [PMID 15047060]; H2BC6 (IntAct) [PMID 15047060]; H2BC7 (IntAct) [PMID 15047060]; H2BC8 (IntAct) [PMID 15047060]; HDAC2 (BioGRID) [PMID 30737378]; HDAC4 (BioGRID) [PMID 27684187]; HDAC5 (BioGRID) [PMID 21081666]; HERC2 (IntAct/BioGRID) [PMID 25476789, 29426014, 30279242].
EIF3B interacts with HEXIM1 (BioGRID) [PMID 29845934]; HMGB1 (BioGRID) [PMID 35831314]; HNRNPA1 (IntAct) [PMID 15047060]; HNRNPA2B1 (IntAct) [PMID 15047060]; HNRNPD (IntAct) [PMID 15047060]; HNRNPH1 (IntAct) [PMID 15047060]; HSF1 (BioGRID) [PMID 36339263]; HSP90AA1 (IntAct) [PMID 15047060]; HSP90AB1 (IntAct) [PMID 15047060]; HSPA8 (IntAct) [PMID 15047060]; HSPD1 (IntAct) [PMID 15047060]; HTT (IntAct/BioGRID) [PMID 25959826]; HYKK (IntAct/BioGRID) [PMID 30021884]; ICAM1 (BioGRID) [PMID 23463506]; IGF2BP3 (BioGRID) [PMID 35271311]; IGSF8 (BioGRID) [PMID 23463506]; IL2RB (HPRD) [PMID 7693677]; ITFG1 (BioGRID) [PMID 25437307]; ITGA4 (BioGRID) [PMID 22623428]; JUN (IntAct) [PMID 25609649]; KLF15 (IntAct/BioGRID) [PMID 35140242]; KLF16 (IntAct/BioGRID) [PMID 35140242]; KLF8 (IntAct/BioGRID) [PMID 35140242]; KPNB1 (IntAct) [PMID 15047060]; KTN1 (BioGRID) [PMID 35271311].
EIF3B interacts with L1TD1 (IntAct) [PMID 25702638]; LARP7 (BioGRID) [PMID 29845934]; LCK (IntAct) [PMID 15047060]; LGALS9 (BioGRID) [PMID 31995728]; LIN28A (IntAct) [PMID 34816099]; LMO2 (BioGRID) [PMID 32296183]; LRPPRC (IntAct) [PMID 15047060]; LRRK2 (IntAct) [PMID 31046837]; MAPT (IntAct) [PMID 35063084]; MCM2 (BioGRID) [PMID 25963833]; MCM4 (BioGRID) [PMID 22863883]; MCRIP1 (BioGRID) [PMID 35271311]; MDM2 (BioGRID) [PMID 24798327]; MEPCE (BioGRID) [PMID 29845934]; METAP2 (BioGRID) [PMID 35271311]; METTL3 (BioGRID) [PMID 30232453]; MIB1 (BioGRID) [PMID 31462741]; MINDY4 (BioGRID) [PMID 29795372]; MKI67 (IntAct/BioGRID) [PMID 26949251]; MME (IntAct) [PMID 15047060]; MRPL40 (BioGRID) [PMID 26344197]; MSH2 (BioGRID) [PMID 26344197]; MTOR (IntAct/BioGRID/HPRD) [PMID 16286006, 18423201, 21045808]; MYC (BioGRID) [PMID 29467282, 35013218]; MYL12A (IntAct) [PMID 15047060].
EIF3B interacts with MYL6 (IntAct) [PMID 15047060]; MYO1C (IntAct/BioGRID) [PMID 26496610]; NAPA (IntAct) [PMID 28877994]; NAPG (IntAct) [PMID 28877994]; NCAPH (BioGRID) [PMID 35271311]; NCBP1 (IntAct/BioGRID) [PMID 18423201, 35831314]; NCBP2 (BioGRID) [PMID 35831314]; NCBP3 (IntAct) [PMID 32960270]; NCL (IntAct) [PMID 15047060]; NDUFAB1 (BioGRID) [PMID 32296183]; NF2 (BioGRID) [PMID 32296183]; NFX1 (BioGRID) [PMID 31059266, 35271311]; NPM1 (IntAct) [PMID 15047060]; NR2C2 (BioGRID) [PMID 30463901]; NRBP1 (BioGRID) [PMID 35831314]; NREP (BioGRID) [PMID 25336651]; NTRK1 (BioGRID) [PMID 25921289]; NUDCD2 (BioGRID) [PMID 32665550]; NUFIP2 (BioGRID) [PMID 35271311]; ODF2 (IntAct) [PMID 35709258]; PABPC1 (BioGRID) [PMID 35271311]; PABPC4 (BioGRID) [PMID 35271311]; PAGE4 (BioGRID) [PMID 32698014]; PAIP1 (IntAct/BioGRID) [PMID 24396066]; PAN2 (BioGRID) [PMID 23398456].
EIF3B interacts with PARK7 (IntAct/BioGRID) [PMID 29128334]; PBX4 (BioGRID) [PMID 32296183]; PDZD8 (BioGRID) [PMID 35271311]; PHACTR3 (IntAct/BioGRID) [PMID 28330616]; PHB1 (IntAct) [PMID 15047060]; PHF14 (BioGRID) [PMID 35831314]; PHGDH (IntAct) [PMID 28877994]; PIH1D1 (BioGRID) [PMID 28515276]; PINK1 (BioGRID) [PMID 31300519]; PLEKHA4 (BioGRID) [PMID 31091453]; PLEKHA7 (IntAct) [PMID 28877994]; PRKCZ (BioGRID) [PMID 29491746]; PRKN (BioGRID) [PMID 35256949, 35509820]; PRMT1 (BioGRID) [PMID 34728620]; PRPF8 (BioGRID) [PMID 28515276]; PRRC2A (BioGRID) [PMID 35271311]; PRRC2B (BioGRID) [PMID 35271311]; PSMA1 (BioGRID) [PMID 35831314]; PSPC1 (BioGRID) [PMID 35271311]; PTPN3 (IntAct/BioGRID) [PMID 28330616]; RAB5A (IntAct/BioGRID) [PMID 31980649]; RACK1 (IntAct/BioGRID) [PMID 15047060, 35271311]; RAD21 (BioGRID) [PMID 22145905]; RAF1 (IntAct) [PMID 37045861]; RAN (IntAct) [PMID 15047060].
EIF3B interacts with RBM39 (BioGRID) [PMID 28302793]; RBM42 (BioGRID) [PMID 35271311]; RBM8A (BioGRID) [PMID 35271311]; RECQL4 (BioGRID) [PMID 29229926]; RIGI (BioGRID) [PMID 32513696]; RIOK2 (IntAct/BioGRID) [PMID 23455922]; RNF2 (BioGRID) [PMID 24457600]; RPL10A (BioGRID) [PMID 35271311]; RPL11 (IntAct/BioGRID) [PMID 15047060, 35271311]; RPL13 (BioGRID) [PMID 35271311]; RPL14 (BioGRID) [PMID 35271311]; RPL18 (IntAct) [PMID 15047060]; RPL21 (BioGRID) [PMID 35271311]; RPL22 (IntAct/BioGRID) [PMID 15047060, 35271311]; RPL23A (BioGRID) [PMID 35271311]; RPL27A (BioGRID) [PMID 35271311]; RPL31 (BioGRID) [PMID 35271311]; RPL32 (BioGRID) [PMID 35271311]; RPL36 (BioGRID) [PMID 35271311]; RPL38 (BioGRID) [PMID 35271311]; RPL39 (BioGRID) [PMID 35271311]; RPL5 (BioGRID) [PMID 35271311]; RPL7 (IntAct) [PMID 15047060]; RPL7A (IntAct) [PMID 15047060]; RPLP0 (IntAct) [PMID 15047060].
EIF3B interacts with RPLP0P6 (BioGRID) [PMID 22939629]; RPLP1 (IntAct) [PMID 15047060]; RPLP2 (BioGRID) [PMID 35271311]; RPN1 (IntAct) [PMID 28877994]; RPRD1B (IntAct) [PMID 28877994]; RPS10 (IntAct/BioGRID) [PMID 15047060, 35271311]; RPS11 (BioGRID) [PMID 35271311]; RPS12 (IntAct/BioGRID) [PMID 15047060, 35271311]; RPS13 (IntAct/BioGRID) [PMID 15047060, 35271311]; RPS14 (BioGRID) [PMID 35271311]; RPS15 (BioGRID) [PMID 35271311]; RPS15A (BioGRID) [PMID 35271311]; RPS16 (BioGRID) [PMID 35271311]; RPS18 (IntAct/BioGRID) [PMID 15047060, 35271311]; RPS19 (IntAct/BioGRID) [PMID 15047060, 35271311]; RPS2 (BioGRID) [PMID 35271311]; RPS20 (BioGRID) [PMID 35271311]; RPS21 (BioGRID) [PMID 35271311]; RPS23 (BioGRID) [PMID 35271311]; RPS24 (IntAct/BioGRID) [PMID 15047060, 34079125, 35271311]; RPS25 (BioGRID) [PMID 35271311]; RPS26 (BioGRID) [PMID 35271311]; RPS27 (BioGRID) [PMID 35271311]; RPS27L (BioGRID) [PMID 35271311]; RPS28 (BioGRID) [PMID 35271311].
EIF3B interacts with RPS3 (BioGRID) [PMID 35271311]; RPS3A (IntAct/BioGRID) [PMID 15047060, 35271311]; RPS4X (IntAct/BioGRID) [PMID 15047060, 35271311]; RPS5 (BioGRID) [PMID 35271311]; RPS6 (BioGRID) [PMID 16286006, 27022092, 35271311]; RPS6KB1 (IntAct/BioGRID) [PMID 16286006, 18423201, 21986499, 24396066]; RPS6KB2 (BioGRID) [PMID 25324306]; RPS7 (IntAct/BioGRID) [PMID 15047060, 35271311]; RPS8 (IntAct/BioGRID) [PMID 15047060, 35271311]; RPS9 (IntAct) [PMID 15047060]; RPSA (IntAct/BioGRID) [PMID 15047060, 28877994, 35271311]; RPTOR (BioGRID/HPRD) [PMID 16286006, 21045808]; RRBP1 (IntAct) [PMID 28877994]; RSPH9 (IntAct/BioGRID) [PMID 26186194, 28514442]; RSPRY1 (IntAct) [PMID 28877994]; RYBP (IntAct) [PMID 34316702]; SAFB (IntAct) [PMID 28877994]; SDC4 (IntAct) [PMID 28877994]; SEC13 (IntAct) [PMID 28877994]; SEC23A (IntAct) [PMID 28877994]; SEC23B (IntAct) [PMID 28877994]; SEC24C (IntAct) [PMID 28877994]; SEC61B (BioGRID) [PMID 35271311]; SEH1L (IntAct) [PMID 28877994]; SEMA7A (IntAct) [PMID 28877994].
EIF3B interacts with SEPHS1 (IntAct) [PMID 28877994]; SEPTIN2 (IntAct) [PMID 28877994]; SEPTIN7 (IntAct) [PMID 28877994]; SERPINH1 (IntAct) [PMID 28877994]; SET (IntAct) [PMID 28877994]; SETD1A (IntAct) [PMID 28877994]; SETD7 (BioGRID) [PMID 35831314]; SF1 (IntAct) [PMID 28877994]; SFPQ (IntAct) [PMID 28877994]; SGF29 (IntAct) [PMID 28877994]; SGTA (IntAct) [PMID 28877994]; SH3GL1 (IntAct) [PMID 28877994]; SH3KBP1 (IntAct) [PMID 28877994]; SHKBP1 (IntAct) [PMID 28877994]; SIPA1L3 (IntAct) [PMID 28877994]; SLBP (IntAct) [PMID 28877994]; SLFN11 (BioGRID) [PMID 33536335, 33863777]; SMN1 (IntAct) [PMID 28877994]; SMN2 (IntAct) [PMID 28877994]; SMTN (IntAct) [PMID 28877994]; SMURF1 (BioGRID) [PMID 23184937]; SNRNP70 (IntAct) [PMID 28877994]; SNW1 (IntAct) [PMID 28877994]; SNX9 (IntAct) [PMID 28877994]; SORBS1 (IntAct) [PMID 28877994].
EIF3B interacts with SORBS2 (IntAct) [PMID 28877994]; SPINT1 (IntAct) [PMID 28877994]; SPTAN1 (IntAct) [PMID 28877994]; SPTBN1 (IntAct) [PMID 28877994]; SQSTM1 (IntAct) [PMID 28877994]; SRC (IntAct) [PMID 28877994]; SRP14 (BioGRID) [PMID 35831314]; SRP19 (BioGRID) [PMID 35271311]; SRP68 (BioGRID) [PMID 35271311]; SRP72 (BioGRID) [PMID 35271311]; SRP9 (BioGRID) [PMID 35271311]; SRRM2 (IntAct/BioGRID) [PMID 16159877, 28877994]; SRRT (IntAct) [PMID 28877994]; SRSF3 (BioGRID) [PMID 27381497]; SSR1 (IntAct/BioGRID) [PMID 28877994, 35271311]; SSRP1 (IntAct) [PMID 15047060]; STAG2 (BioGRID) [PMID 31010829]; STAU1 (BioGRID) [PMID 23125841, 30948266]; STIP1 (BioGRID) [PMID 33239621]; STK4 (IntAct) [PMID 23386615]; STOML2 (IntAct) [PMID 28877994]; STON2 (IntAct) [PMID 28877994]; TADA2A (BioGRID) [PMID 20508642]; TARDBP (BioGRID) [PMID 20020773]; TBC1D23 (BioGRID) [PMID 32296183].
EIF3B interacts with TIPARP (BioGRID) [PMID 35439318]; TMPO (BioGRID) [PMID 28902428]; TNNI1 (BioGRID) [PMID 32296183]; TNPO1 (IntAct) [PMID 15047060]; TOP2A (BioGRID) [PMID 35271311]; TP53 (BioGRID) [PMID 29653964, 32807901]; TPP2 (BioGRID) [PMID 35271311]; TPT1 (IntAct/BioGRID) [PMID 27607350, 28846114]; TRIM33 (BioGRID) [PMID 36261009]; TRIM67 (BioGRID) [PMID 36215168]; TRIP4 (BioGRID) [PMID 35271311]; TUBA1A (IntAct) [PMID 15047060]; TUBB (IntAct) [PMID 15047060]; UBB (IntAct) [PMID 15047060]; UBC (BioGRID) [PMID 33141564]; UBE2M (BioGRID) [PMID 27381497, 28581483]; UBQLN1 (BioGRID) [PMID 33277362]; UFL1 (BioGRID) [PMID 32807901]; UPF1 (IntAct/BioGRID/HPRD) [PMID 18423202]; UPF2 (IntAct) [PMID 17469741]; UPF3B (BioGRID) [PMID 35831314]; USP3 (IntAct/BioGRID) [PMID 19615732]; UVRAG (IntAct) [PMID 20562859]; VAPA (BioGRID) [PMID 26344197]; VCAM1 (IntAct/BioGRID) [PMID 19738201, 22623428].
EIF3B interacts with VDAC1 (IntAct) [PMID 15047060]; VDAC2 (IntAct) [PMID 15047060]; VDAC3 (IntAct) [PMID 15047060]; VIM (IntAct) [PMID 15047060]; VIRMA (BioGRID) [PMID 29507755]; VPS33A (BioGRID) [PMID 29778605]; WDR5 (BioGRID) [PMID 33022573]; WWP2 (BioGRID) [PMID 31048545]; YAP1 (BioGRID) [PMID 25796446]; YBX1 (IntAct) [PMID 15047060]; ZBTB18 (IntAct) [PMID 35800763]; ZC3H18 (BioGRID) [PMID 29298432]; ZNF518A (IntAct/BioGRID) [PMID 27705803]; ZNF598 (BioGRID) [PMID 28685749, 35271311]; ZNF746 (BioGRID) [PMID 25315684]; ZRANB1 (BioGRID) [PMID 35944360].
EIF3B is in a complex with CTIF (CORUM) [PMID 19648179]; EIF3A (IntAct/CORUM) [PMID 14519125, 14681455, 14688252, 16920360, 17322308]; EIF3C (IntAct/CORUM) [PMID 14519125, 14681455, 14688252, 16920360, 17322308]; EIF3D (IntAct/CORUM) [PMID 14519125, 14681455, 16920360, 17322308]; EIF3E (IntAct/CORUM) [PMID 14519125, 14681455, 16920360, 17322308]; EIF3F (IntAct/CORUM) [PMID 14519125, 14681455, 16920360, 17322308]; EIF3G (IntAct/CORUM) [PMID 14519125, 14681455, 14688252, 16920360, 17322308]; EIF3H (IntAct/CORUM) [PMID 14519125, 14681455, 16920360, 17322308]; EIF3I (IntAct/CORUM) [PMID 14519125, 14681455, 14688252, 16920360, 17322308]; EIF3J (IntAct/CORUM) [PMID 14519125, 14681455, 14688252, 16920360, 17322308]; EIF3K (IntAct/CORUM) [PMID 14519125, 14681455, 16920360, 17322308]; EIF3L (IntAct/CORUM) [PMID 14519125, 14681455, 16920360, 17322308]; EIF3M (IntAct/CORUM) [PMID 14681455, 16920360, 17322308]; EIF4A3 (CORUM) [PMID 19648179]; NCBP1 (CORUM) [PMID 19648179]; NCBP2 (CORUM) [PMID 19648179]; RGP1 (CORUM) [PMID 9694884]; UPF3B (CORUM) [PMID 19648179].